Organism: Rattus norvegicus
Source: Gene Ontology annotations (part 2 of 3)
Aspect: cellular component
Evidence codes: EXP inferred from experiment; IBA biological aspect of ancestor; IDA direct assay; IEA electronic annotation; IEP expression pattern; IMP mutant phenotype; ISO sequence orthology; ISS sequence or structural similarity; NAS non-traceable author statement

Genes annotated directly, continued:
- Grik1: is active in, IDA (part of dorsal root ganglion) PMID:16360275 | located in, NAS PMID:34706237
- Grik2 (glutamate ionotropic receptor kainate type subunit 2): is active in, IEA; ISO | located in, NAS PMID:21893069; NAS PMID:34706237
- Grik3: is active in, ISO | located in, NAS PMID:31311973; NAS PMID:34706237
- Grik4: is active in, IDA (part of dorsal root ganglion) PMID:16360275 | located in, IEA
- Grik5: is active in, IDA (part of dorsal root ganglion) PMID:16360275 | located in, NAS PMID:34706237; IEA
- Grin1: is active in, IDA (part of hippocampal formation) PMID:12160751; IMP (part of hippocampal formation) PMID:12160751; ISO
- Grin2a: is active in, IDA (part of hippocampal formation) PMID:12160751; IMP (part of hippocampal formation) PMID:12160751; EXP (part of cerebellum) PMID:19666514; IDA (part of cerebellum) PMID:19666514; 2 more
- Grin2b: is active in, IDA (part of hippocampal formation) PMID:12160751; IMP (part of hippocampal formation) PMID:12160751; ISO | located in, IEA
- Grin2d: is active in, EXP (part of hippocampal formation) PMID:18987204; IDA (part of hippocampal formation) PMID:18987204
- Grin3a: is active in, IDA (part of hippocampal formation) PMID:16617342; IEA; ISO
- Grip1: is active in, IDA (part of neocortex) PMID:10436050; IDA (part of hippocampal formation) PMID:10436050; IEP (part of neocortex) PMID:10436050; IEP (part of hippocampal formation) PMID:10436050; 1 more | located in, IDA PMID:15226318; IDA PMID:16539648
- Grip2: is active in, IDA (part of neocortex) PMID:9768844; IDA (part of hippocampal formation) PMID:9768844; IEP (part of neocortex) PMID:9768844; IEP (part of hippocampal formation) PMID:9768844; 1 more
- Gripap1: is active in, IDA (part of hippocampal formation) PMID:20098723; IMP (part of hippocampal formation) PMID:20098723; IBA; ISO
- Grk2: is active in, IDA (part of neocortex) PMID:1403099; IDA (part of striatum) PMID:1403099
- Grk3: is active in, IDA (part of neocortex) PMID:1403099; IDA (part of striatum) PMID:1403099
- Grm1: is active in, IDA (part of cerebellum) PMID:8104433; IDA (part of hippocampal formation) PMID:8104433; ISO | located in, IDA PMID:20151362
- Grm5: is active in, IDA (part of hippocampal formation) PMID:8758956 | located in, IDA PMID:20151362
- Grm7: is active in, IDA (part of cerebral cortex) PMID:12183395; IDA (part of hippocampal formation) PMID:8604049; IDA (part of hippocampal formation) PMID:9295396; ISO
- Grm8: is active in, EXP (part of hypothalamus) PMID:15275822; IDA (part of hypothalamus) PMID:15275822; IDA (part of hippocampal formation) PMID:9295396
- Grn: is active in, IDA (part of hippocampal formation) PMID:24046442
- Gsg1l: is active in, IDA (part of hippocampal formation) PMID:22632720; IEA; ISO | located in, IEA
- Gsk3b: is active in, IDA (part of hippocampal formation) PMID:23864697; IMP (part of hippocampal formation) PMID:23864697; IBA; ISO
- Gucy1b1: is active in, IDA (part of hippocampal formation) PMID:12388603
- Haus8l2: is active in, IEA
- Hip1: is active in, IDA (part of hippocampal formation) PMID:16320245; ISO
- Hip1r (huntingtin interacting protein 1 related): is active in, IDA (part of cerebral cortex) PMID:12650982; IEP (part of cerebral cortex) PMID:12650982; IDA (part of hippocampal formation) PMID:28663723; IMP (part of hippocampal formation) PMID:28663723
- Hnrnpa2b1: is active in, EXP (part of hippocampal formation) PMID:22238095; IDA (part of hippocampal formation) PMID:22238095; IEP (part of hippocampal formation) PMID:22238095; IDA (part of hippocampal formation) PMID:25286195; 1 more
- Hnrnpa3: is active in, EXP (part of hippocampal formation) PMID:15169875; IDA (part of hippocampal formation) PMID:15169875; IMP (part of hippocampal formation) PMID:15169875
- Hnrnpd: is active in, EXP (part of hippocampal formation) PMID:22238095; IDA (part of hippocampal formation) PMID:22238095; IEP (part of hippocampal formation) PMID:22238095
- Hnrnpk: is active in, IDA (part of hippocampal formation) PMID:24990929; IMP (part of hippocampal formation) PMID:24990929
- Hnrnpm: is active in, EXP (part of hippocampal formation) PMID:22238095; IDA (part of hippocampal formation) PMID:22238095; IEP (part of hippocampal formation) PMID:22238095; IMP (part of hippocampal formation) PMID:22238095
- Homer1: is active in, IDA (part of hippocampal formation) PMID:10433269; IDA (part of hippocampal formation) PMID:17880892; IMP (part of hippocampal formation) PMID:17880892; ISO
- Hpca: is active in, IDA (part of hippocampal formation) PMID:20704590; IMP (part of hippocampal formation) PMID:20704590; IDA (part of hippocampal formation) PMID:20852624; IMP (part of hippocampal formation) PMID:20852624
- Hspa8: is active in, IDA (part of hippocampal formation) PMID:11230095; IEP (part of hippocampal formation) PMID:11230095; IDA (part of cerebral cortex) PMID:9878698; IDA (part of neocortex) PMID:9878698; 5 more
- Htr1d: is active in, EXP (part of cerebellum) PMID:8522955; IDA (part of cerebellum) PMID:8522955
- Htr2a: is active in, EXP (part of forebrain) PMID:12196574; IDA (part of forebrain) PMID:12196574
- Htr3a: is active in, IDA (part of hippocampal formation) PMID:11876772
- Igsf11: is active in, IDA (part of hippocampal formation) PMID:26595655; IEP (part of hippocampal formation) PMID:26595655; IMP (part of hippocampal formation) PMID:26595655
- Igsf9: is active in, IDA (part of hippocampal formation) PMID:15340156; IEP (part of hippocampal formation) PMID:15340156; IMP (part of hippocampal formation) PMID:15340156
- Il1rapl1: is active in, IDA (part of brain) PMID:20096586; IDA (part of hippocampal formation) PMID:20096586; ISO
- Ina: is active in, IDA (part of brain) PMID:9310396; IDA (part of cerebral cortex) PMID:9310396; IDA (part of forebrain) PMID:9310396; IEP (part of brain) PMID:9310396; 1 more
- Itga3: is active in, IDA (part of cerebellum) PMID:27518800; ISO
- Itga5 (integrin subunit alpha 5): is active in, IDA (part of cerebellum) PMID:27518800
- Itga8: is active in, IDA (part of hippocampal formation) PMID:8797161
- Itgb1: is active in, IDA (part of hippocampal formation) PMID:22973009; ISO
- Itgb4: is active in, IDA (part of cerebellum) PMID:27518800
- Itpka: is active in, IDA (part of hippocampal formation) PMID:19890013; IEP (part of hippocampal formation) PMID:19890013; IMP (part of hippocampal formation) PMID:19890013
- Itsn1: is active in, IDA (part of hippocampal formation) PMID:19258322; IMP (part of hippocampal formation) PMID:19258322
- Jak2: is active in, EXP (part of hippocampal formation) PMID:22284190; IDA (part of brain) PMID:22284190; IDA (part of hippocampal formation) PMID:22284190; IEP (part of brain) PMID:22284190; 1 more
- Kalrn: is active in, IDA (part of cerebral cortex) PMID:18031682; IMP (part of cerebral cortex) PMID:18031682
- Kcna1: is active in, IDA (part of brainstem) PMID:14614103
- Kcna2: is active in, EXP (part of brainstem) PMID:12777451; IDA (part of brainstem) PMID:12777451; NAS (part of brainstem) PMID:12777451; IDA (part of brainstem) PMID:14614103
- Kcna3: is active in, IDA (part of brainstem) PMID:14614103
- Kcna4: is active in, IDA (part of cerebral cortex) PMID:14615029; IDA (part of neocortex) PMID:14615029; IDA (part of hippocampal formation) PMID:14615029
- Kcnab2: is active in, IDA (part of hippocampal formation) PMID:24211303; IMP (part of hippocampal formation) PMID:24211303
- Kcnc3: is active in, IDA (part of cerebellum) PMID:20857303
- Kcnc4: is active in, IDA (part of brainstem) PMID:14614103; IDA (part of spinal cord) PMID:15207333
- Kcnd2: is active in, IDA (part of hippocampal formation) PMID:17582333; ISO
- Kcnj11: is active in, IDA (part of hippocampal formation) PMID:17883401
- Kcnj2: is active in, IDA (part of cerebral hemisphere) PMID:18076085
- Kcnj8 (potassium inwardly-rectifying channel, subfamily J, member 8): is active in, IDA (part of hippocampal formation) PMID:17883401
- Kcnma1: is active in, EXP (part of hippocampal formation) PMID:11739569; IDA (part of hippocampal formation) PMID:11739569
- Kidins220: is active in, IDA (part of cerebral cortex) PMID:20547223; IDA (part of hippocampal formation) PMID:20547223
- Kif1a: is active in, IDA (part of hippocampal formation) PMID:30021165; IMP (part of hippocampal formation) PMID:30021165
- Klhl17: is active in, IDA (part of cerebellum) PMID:12063253; IDA (part of hippocampal formation) PMID:12063253; IEP (part of cerebellum) PMID:12063253; IEP (part of hippocampal formation) PMID:12063253; 2 more
- Kptn (kaptin (actin binding protein)): is active in, IDA (part of hippocampal formation) PMID:24239382; IMP (part of hippocampal formation) PMID:24239382
- Lamp1: is active in, IDA (part of hippocampal formation) PMID:31597090; IMP (part of hippocampal formation) PMID:31597090
- Lats1: is active in, EXP (part of hippocampal formation) PMID:29317530; IDA (part of hippocampal formation) PMID:29317530; IMP (part of hippocampal formation) PMID:29317530
- Lck: is active in, IDA (part of brain) PMID:14529711; IEP (part of brain) PMID:14529711
- Limk1: is active in, IDA (part of hippocampal formation) PMID:25884247; IMP (part of hippocampal formation) PMID:25884247; ISO
- Lin7c: is active in, IDA (part of hippocampal formation) PMID:10362251; IEA; ISO
- Lingo2 (leucine rich repeat and Ig domain containing 2): is active in, EXP (part of cerebral cortex) PMID:27565350; IDA (part of cerebral cortex) PMID:27565350; IEP (part of cerebral cortex) PMID:27565350; IBA
- Lman1: is active in, IDA (part of hippocampal formation) PMID:33239744
- LOC100911361: is active in, EXP (part of hippocampal formation) PMID:15169875; IDA (part of hippocampal formation) PMID:15169875; IMP (part of hippocampal formation) PMID:15169875
- LOC120096281: is active in, EXP (part of hippocampal formation) PMID:15169875; IDA (part of hippocampal formation) PMID:15169875; IMP (part of hippocampal formation) PMID:15169875
- Lpar1: is active in, EXP (part of medulla oblongata) PMID:25996636; IDA (part of medulla oblongata) PMID:25996636; IEP (part of medulla oblongata) PMID:25996636; IMP (part of medulla oblongata) PMID:25996636
- Lrfn3: is active in, IDA (part of hippocampal formation) PMID:27480238; IMP (part of hippocampal formation) PMID:27480238
- Lrrc15: is active in, IDA (part of cerebellum) PMID:8104433; IDA (part of hippocampal formation) PMID:8104433; ISO | located in, IDA PMID:20151362
- Lrrc4: is active in, IDA (part of hippocampal formation) PMID:16980967; IBA; ISO
- Lrrc4b (leucine rich repeat containing 4B): is active in, IDA (part of hippocampal formation) PMID:19252495; IMP (part of hippocampal formation) PMID:19252495; IBA
- Lrrc7: is active in, IDA (part of hippocampal formation) PMID:8824323; IEP (part of hippocampal formation) PMID:8824323
- Lrrtm1: is active in, IDA (part of hippocampal formation) PMID:19285470; IMP (part of hippocampal formation) PMID:19285470; IDA (part of hippocampal formation) PMID:29983322
- Lrrtm2: is active in, IDA (part of cerebral cortex) PMID:19285470; IDA (part of cerebellum) PMID:19285470; IDA (part of hippocampal formation) PMID:19285470; IEP (part of cerebral cortex) PMID:19285470; 5 more
- Lrrtm4: is active in, IDA (part of hippocampal formation) PMID:23911103; ISO
- Lyn: is active in, IDA (part of brain) PMID:14529711; IEP (part of brain) PMID:14529711
- Lzts1: is active in, IDA (part of neocortex) PMID:12415013; IDA (part of hippocampal formation) PMID:12415013; IEP (part of neocortex) PMID:12415013; IEP (part of hippocampal formation) PMID:12415013; 2 more
- Lzts3: is active in, IDA (part of hippocampal formation) PMID:16522626; IEP (part of hippocampal formation) PMID:16522626; IDA (part of hippocampal formation) PMID:27252646; IMP (part of hippocampal formation) PMID:27252646
- Magi2 (membrane associated guanylate kinase, WW and PDZ domain containing 2): is active in, IDA (part of hippocampal formation) PMID:22593065; IMP (part of hippocampal formation) PMID:22593065; IDA (part of hippocampal formation) PMID:9694864
- Mal2: is active in, EXP (part of cerebellum) PMID:20053882; EXP (part of hippocampal formation) PMID:20053882; IDA (part of cerebellum) PMID:20053882; IDA (part of hippocampal formation) PMID:20053882; 2 more
- Map1a: is active in, IDA (part of cerebral cortex) PMID:18971475; IEP (part of cerebral cortex) PMID:18971475
- Map1lc3a: is active in, IDA (part of hippocampal formation) PMID:15095872; IEP (part of hippocampal formation) PMID:15095872
- Map2: is active in, IDA (part of hippocampal formation) PMID:2743390
- Map2k1: is active in, EXP (part of hippocampal formation) PMID:12202034; IDA (part of hippocampal formation) PMID:12202034
- Mapk10: is active in, EXP (part of hippocampal formation) PMID:23838184; IDA (part of hippocampal formation) PMID:23838184; IEP (part of hippocampal formation) PMID:23838184; IMP (part of hippocampal formation) PMID:23838184
- Marcks: is active in, IDA (part of hippocampal formation) PMID:16202710; IMP (part of hippocampal formation) PMID:16202710
- Mark2: is active in, IDA (part of hippocampal formation) PMID:22807451; IMP (part of hippocampal formation) PMID:22807451; ISO
- Mdga1 (MAM domain containing glycosylphosphatidylinositol anchor 1): is active in, IDA (part of hippocampal formation) PMID:35532105; IMP (part of hippocampal formation) PMID:35532105
- Mdga2: is active in, IDA (part of hippocampal formation) PMID:35532105; IMP (part of hippocampal formation) PMID:35532105; ISO
- Mdm2: is active in, EXP (part of hippocampal formation) PMID:14642282; IDA (part of hippocampal formation) PMID:14642282; IMP (part of hippocampal formation) PMID:14642282
- Mecp2: is active in, IDA (part of hippocampal formation) PMID:19442733; IMP (part of hippocampal formation) PMID:19442733
- Mib2: is active in, IDA (part of hippocampal formation) PMID:17962190
- Mink1 (misshapen-like kinase 1): is active in, IDA (part of hippocampal formation) PMID:21048137; IEP (part of hippocampal formation) PMID:21048137; IMP (part of hippocampal formation) PMID:21048137
- Mmp9: is active in, IDA (part of hippocampal formation) PMID:18332222; IDA (part of hippocampal formation) PMID:19420267
- Mpdz (multiple PDZ domain crumbs cell polarity complex component): is active in, IDA (part of hippocampal formation) PMID:15312654; IEP (part of hippocampal formation) PMID:15312654
- Mpp2 (MAGUK p55 scaffold protein 2): is active in, IDA (part of hippocampal formation) PMID:27756895; IEP (part of hippocampal formation) PMID:27756895; IMP (part of hippocampal formation) PMID:27756895; ISO
- Mrtfa: is active in, IDA (part of cerebral cortex) PMID:29335431; IDA (part of hippocampal formation) PMID:29335431; IEP (part of cerebral cortex) PMID:29335431; IMP (part of cerebral cortex) PMID:29335431; 1 more
- Mrtfb: is active in, IDA (part of cerebral cortex) PMID:29335431; IDA (part of hippocampal formation) PMID:29335431; IEP (part of cerebral cortex) PMID:29335431; IMP (part of cerebral cortex) PMID:29335431; 1 more
- Mtor: is active in, IDA (part of hippocampal formation) PMID:11756682
- Myh10: is active in, IDA (part of hippocampal formation) PMID:19889835; IDA (part of hippocampal formation) PMID:20797537; IMP (part of hippocampal formation) PMID:20797537; ISO
- Myo5a: is active in, IDA (part of hippocampal formation) PMID:18311135; IMP (part of hippocampal formation) PMID:18311135; ISO
- Myo5b: is active in, IDA (part of hippocampal formation) PMID:18984164; IMP (part of hippocampal formation) PMID:18984164
- Myo9a: is active in, IDA (part of hippocampal formation) PMID:26834556; IEP (part of hippocampal formation) PMID:26834556
- Ncam1 (neural cell adhesion molecule 1): is active in, IDA (part of caudate-putamen) PMID:2592994
- Nckap1: is active in, IDA (part of hippocampal formation) PMID:25293574; IMP (part of hippocampal formation) PMID:25293574
- Nckipsd: is active in, IDA (part of hippocampal formation) PMID:23342115; IMP (part of hippocampal formation) PMID:23342115
- Ncs1: is active in, IDA (part of hippocampal formation) PMID:12947410; IMP (part of hippocampal formation) PMID:12947410
- Nedd4: is active in, IDA (part of hippocampal formation) PMID:21148011; IEP (part of hippocampal formation) PMID:21148011; IMP (part of hippocampal formation) PMID:21148011; ISO | located in, IEA
- Neto1: is active in, IEA; ISO | located in, IEA
- Neto2 (neuropilin and tolloid like 2): is active in, IDA (part of hippocampal formation) PMID:26720915; IMP (part of hippocampal formation) PMID:26720915; IDA (part of hippocampal formation) PMID:28717010; IMP (part of hippocampal formation) PMID:28717010; 2 more | located in, IEA
- Nf1: is active in, EXP (part of hippocampal formation) PMID:24431436; IDA (part of hippocampal formation) PMID:24431436; IMP (part of hippocampal formation) PMID:24431436; ISO
- Ngdn: is active in, IDA (part of hippocampal formation) PMID:22727665; IEP (part of hippocampal formation) PMID:22727665; IMP (part of hippocampal formation) PMID:22727665
- Nlgn1: is active in, IDA (part of neocortex) PMID:9927700; ISO | located in, NAS PMID:16846852
- Nlgn3: is active in, IDA (part of hippocampal formation) PMID:17897391; IEP (part of hippocampal formation) PMID:17897391
- Nos1: is active in, IDA (part of hippocampal formation) PMID:12388603
- Nos1ap: is active in, IDA (part of hippocampal formation) PMID:20357130; IMP (part of hippocampal formation) PMID:20357130; ISO
- Notch2: is active in, EXP (part of cerebral cortex) PMID:27565350; IDA (part of cerebral cortex) PMID:27565350; IEP (part of cerebral cortex) PMID:27565350
- Nptn (neuroplastin): is active in, EXP (part of brain) PMID:23622064; IDA (part of brain) PMID:23622064
- Nptx1: is active in, EXP (part of retina) PMID:29024665; IDA (part of retina) PMID:29024665; IMP (part of retina) PMID:29024665; IEA; 1 more
- Nptx2: is active in, IDA (part of spinal cord) PMID:10399937; IDA (part of hippocampal formation) PMID:10399937; IMP (part of spinal cord) PMID:10399937; IMP (part of hippocampal formation) PMID:10399937; 1 more
- Npy1r: is active in, EXP (part of hippocampal formation) PMID:11677256; IDA (part of hippocampal formation) PMID:11677256
- Npy2r: is active in, EXP (part of hippocampal formation) PMID:11677256; IDA (part of hippocampal formation) PMID:11677256
- Nr3c1: is active in, IDA (part of amygdala) PMID:21179518
- Nr3c2: is active in, IDA (part of amygdala) PMID:21179518; ISO
- Nrg2: is active in, IDA (part of hippocampal formation) PMID:26674872; IMP (part of hippocampal formation) PMID:26674872
- Nrgn (neurogranin): is active in, IDA (part of striatum) PMID:1528865; IDA (part of hippocampal formation) PMID:19713936; IMP (part of hippocampal formation) PMID:19713936
- Nsg1: is active in, IDA (part of cerebral cortex) PMID:12070131; IBA; IEA; ISO
- Nsmf: is active in, IDA (part of neocortex) PMID:18303947; IDA (part of hippocampal formation) PMID:23452857; IMP (part of hippocampal formation) PMID:23452857
- Ntrk2: is active in, IDA (part of neocortex) PMID:10679783; IDA (part of hippocampal formation) PMID:25632160; IMP (part of hippocampal formation) PMID:25632160; IDA (part of hippocampal formation) PMID:31784514
- Ntrk3: is active in, EXP (part of hippocampal formation) PMID:21262467; IDA (part of hippocampal formation) PMID:21262467; IMP (part of hippocampal formation) PMID:21262467
- Numb: is active in, IDA (part of hippocampal formation) PMID:16394100; IMP (part of hippocampal formation) PMID:16394100; ISO
- Numbl: is active in, IDA (part of hippocampal formation) PMID:16394100; IMP (part of hippocampal formation) PMID:16394100
- Ogt: is active in, IDA (part of cerebellum) PMID:12618343; ISO
- Ophn1: is active in, EXP (part of hippocampal formation) PMID:24966368; IDA (part of hippocampal formation) PMID:24966368; IMP (part of hippocampal formation) PMID:24966368; IEA; 1 more
- P2rx1: is active in, EXP (part of hippocampal formation) PMID:16000618; IDA (part of hippocampal formation) PMID:16000618; IEP (part of hippocampal formation) PMID:16000618
- P2rx2 (purinergic receptor P2X 2): is active in, IDA (part of hippocampal formation) PMID:11160443; EXP (part of hippocampal formation) PMID:16000618; IDA (part of hippocampal formation) PMID:16000618; IEP (part of hippocampal formation) PMID:16000618
- P2rx4: is active in, IDA (part of hippocampal formation) PMID:11160443
- P2rx6: is active in, IDA (part of hippocampal formation) PMID:11160443
- P2ry1: is active in, EXP (part of hippocampal formation) PMID:16000618; IDA (part of hippocampal formation) PMID:16000618; IEP (part of hippocampal formation) PMID:16000618
- P2ry2: is active in, EXP (part of hippocampal formation) PMID:16000618; IDA (part of hippocampal formation) PMID:16000618; IEP (part of hippocampal formation) PMID:16000618
- P2ry4: is active in, EXP (part of hippocampal formation) PMID:16000618; IDA (part of hippocampal formation) PMID:16000618; IEP (part of hippocampal formation) PMID:16000618
- Pacsin1: is active in, IDA (part of hippocampal formation) PMID:16617342; IMP (part of hippocampal formation) PMID:16617342; IDA (part of hippocampal formation) PMID:23918399; IMP (part of hippocampal formation) PMID:23918399
- Palm: is active in, IDA (part of hippocampal formation) PMID:18287537; IMP (part of hippocampal formation) PMID:18287537
- Parn: is active in, IDA (part of hippocampal formation) PMID:22727665
- Pcdh7: is active in, IDA (part of hippocampal formation) PMID:32616769; IMP (part of hippocampal formation) PMID:32616769
- Pcdh8: is active in, IDA (part of hippocampal formation) PMID:17988630; IMP (part of hippocampal formation) PMID:17988630
- Pcdh9: is active in, EXP (part of cerebral cortex) PMID:27565350; IDA (part of cerebral cortex) PMID:27565350; IEP (part of cerebral cortex) PMID:27565350; IBA
- Pclo: is active in, IDA (part of retina) PMID:21712437; IDA (part of cerebellum) PMID:21712437; IBA
- Pde10a: is active in, IDA (part of striatum) PMID:16483723; IEP (part of striatum) PMID:16483723; ISO
- Pdlim4 (PDZ and LIM domain 4): is active in, IDA (part of hippocampal formation) PMID:15456832; IEP (part of hippocampal formation) PMID:15456832; IMP (part of hippocampal formation) PMID:15456832
- Pdlim5: is active in, EXP (part of hippocampal formation) PMID:19900557; IDA (part of hippocampal formation) PMID:19900557; IMP (part of hippocampal formation) PMID:19900557
- Phactr1: is active in, IDA (part of hippocampal formation) PMID:15107502; IEP (part of hippocampal formation) PMID:15107502; IMP (part of hippocampal formation) PMID:15107502; IDA (part of hippocampal formation) PMID:32975518; 1 more
- Phb1: is active in, EXP (part of brain) PMID:17623647; IDA (part of brain) PMID:17623647; IDA (part of cerebral cortex) PMID:18504422; EXP (part of brain) PMID:23622064; 1 more
- Phb2 (prohibitin 2): is active in, EXP (part of brain) PMID:17623647; IDA (part of brain) PMID:17623647; EXP (part of brain) PMID:23622064; IDA (part of brain) PMID:23622064
- Pick1: is active in, IDA (part of hippocampal formation) PMID:19071197; IDA (part of hippocampal formation) PMID:28855251; IEP (part of hippocampal formation) PMID:28855251; IMP (part of hippocampal formation) PMID:28855251
- Pja2: is active in, IDA (part of cerebral cortex) PMID:7623148
- Plat: is active in, IDA (part of hippocampal formation) PMID:16555239; IMP (part of hippocampal formation) PMID:16555239; ISO
- Plxnb1: is active in, IDA (part of hippocampal formation) PMID:17950529
- Ppfia2 (PPFI scaffold protein A2): is active in, IDA (part of hippocampal formation) PMID:23751498; IMP (part of hippocampal formation) PMID:23751498; EXP (part of hippocampal formation) PMID:30021165; IDA (part of hippocampal formation) PMID:30021165; 2 more
- Ppp1ca: is active in, IDA (part of caudate-putamen) PMID:7724573
- Ppp1cc: is active in, IDA (part of caudate-putamen) PMID:7724573
- Ppp1r1b: is active in, IDA (part of striatum) PMID:24058659
- Ppp1r9a: is active in, IDA (part of hippocampal formation) PMID:15473970; IMP (part of hippocampal formation) PMID:15473970
- Ppp1r9b: is active in, IDA (part of hypothalamus) PMID:9275233; IDA (part of hippocampal formation) PMID:9275233
- Ppp3cc: is active in, IDA (part of hippocampal formation) PMID:26627835; IMP (part of hippocampal formation) PMID:26627835; ISO
- Prkce: is active in, IDA (part of hippocampal formation) PMID:8481800
- Prkci (protein kinase C, iota): is active in, EXP (part of hippocampal formation) PMID:23511975; IDA (part of hippocampal formation) PMID:23511975; IEP (part of hippocampal formation) PMID:23511975; IMP (part of hippocampal formation) PMID:23511975
- Prkcz: is active in, IDA (part of hippocampal formation) PMID:18667614; IMP (part of hippocampal formation) PMID:18667614
- Prkn: is active in, IDA (part of hippocampal formation) PMID:25316086; IEP (part of hippocampal formation) PMID:25316086; IMP (part of hippocampal formation) PMID:25316086
- Prmt8: is active in, IDA (part of hippocampal formation) PMID:32521269; IEP (part of hippocampal formation) PMID:32521269
- Prr7: is active in, IDA (part of neocortex) PMID:15629447; IDA (part of hippocampal formation) PMID:15629447; IEP (part of neocortex) PMID:15629447; IEP (part of hippocampal formation) PMID:15629447; 4 more
- Prrt1: is active in, IDA (part of hippocampal formation) PMID:26660156; IEP (part of hippocampal formation) PMID:26660156; IBA; ISO
- Prss12: is active in, IBA; ISO | located in, IEA
- Psd: is active in, IDA (part of hippocampal formation) PMID:16672654; IMP (part of hippocampal formation) PMID:16672654
- Ptk2 (protein tyrosine kinase 2): is active in, IDA (part of hippocampal formation) PMID:22973009; IDA (part of cerebellum) PMID:27518800; ISO | located in, IEA
- Ptk2b: is active in, IDA (part of hippocampal formation) PMID:22973009; ISO | located in, IEA
- Ptpn1: is active in, IDA (part of hippocampal formation) PMID:22844492; IMP (part of hippocampal formation) PMID:22844492
- Ptprd: is active in, EXP (part of retina) PMID:29024665; IDA (part of retina) PMID:29024665; ISO | located in, IEA
- Ptprs: is active in, EXP (part of hippocampal formation) PMID:21262467; IDA (part of hippocampal formation) PMID:21262467; IMP (part of hippocampal formation) PMID:21262467; ISO
- Ptprt: is active in, IDA (part of hippocampal formation) PMID:19816407; IEP (part of hippocampal formation) PMID:19816407; IMP (part of hippocampal formation) PMID:19816407

GO term: glutamatergic synapse
A synapse that uses glutamate as a neurotransmitter.
Identifier: GO:0098978
Parent terms: is a synapse
Child terms with annotated genes: asymmetric, glutamatergic, excitatory synapse (20)
